Gene set: TCCPAN2_PANCREAS
Species: Homo sapiens
Database: Harmonizome dataset CCLE Cell Line Proteomics
Description: Pancreatic Adenocarcinoma cell line (Cancer Cell Line Encyclopedia)
Link: https://depmap.org/portal/cell_line/TCCPAN2_PANCREAS
Set type: cell line
Association: gene-cell line associations by differential expression of genes across cell lines
Measurement: protein expression by mass spectrometry

Genes (292):
EBAG9 TOP3B HPSE TIMM22 FAM133A CDR2L RTL8A AXIN1 SIK2 ORMDL2 C2CD2L CPNE2 MAD2L2 APOO CALD1 NOSTRIN TMC4 GLMN ELF3 ADAM17 MECR RPL37 RND3 ANKRD28 ZBTB21
MLF2 TRIM27 SPOUT1 ZNF346 LRRC20 TMEM147 GCLM TNKS MIS18BP1 MRPS14 HINT1 ZBED4 PCGF2 PSG3 NEGR1 UBQLN4 RHOD TMEM164 LYST HLA-A EMC9 AIF1L GTF2H4 CIT SNX16
MED26 RNPS1 ZFP36L1 SLC38A2 IQCN TGFBR1 SLFN11 KDELR3 MCEE UTP14A PTGS2 CCL15 INSL6 RBM4B RRP7A LRP1 FRMD6 GFPT1 SACM1L ALDH9A1 KRIT1 NDUFA12 INTS1 MOCS2 DSTN
ANKRD44 UPF1 RNF185 LONP1 MBIP ZNF771 CEACAM1 YWHAG HEMK2 PTPRJ TXNDC11 BCHE CRABP1 OGFR MRPL24 MAGED1 WDR48 ARMCX1 RPS5 DDX51 CCM2 CCDC50 CADPS SDF2 BST2
SMG9 PRMT2IP CHMP4A CETN2 LMBR1 PPME1 NRG1 SHMT2 RASSF8 ZNF316 POLR2I KAT7 PCGF1 SLC12A5 FOXO3 WIPI2 PSMC3IP CBX4 PCDHGC3 PDE2A COX4I1 CMPK1 RMI1 ATP7B SGCE
CAPN5 VWA1 PPP1R7 FNTB KHNYN LIMD2 REPIN1 MRPL19 MRS2 ZPR1 MYL6 HSPG2 TOP2B ALDH7A1 PPP3R2 ENPP1 MTERF1 CSRP3 QPCTL SFT2D3 ESPL1 GNPDA2 AP3S1 AP3D1 MARF1
WDR19 STK11 TAF3 RAB5A ELP5 PABPC4 ELP6 MESD PTPN3 AGPAT4 AFAP1L1 RPS6KA2 ARB2A BSCL2 H1-1 ITM2C RAPGEF2 ZNF280C CNN3 CRACD STEEP1 COX5B BANF1 ARAP1 YBX3
MAST2 ITGB3 PEX7 MTSS1 NAAA DHX8 FURIN GSTT1 FASTKD4 NR2F1 ANAPC4 MLLT10 SMC4 UTP25 STMN3 ACTG1 YTHDF3 GOLGA4 CAB39L RBM26 CEBPG EPHA1 SUMO1 CARS1 BIRC6
MTA3 DNMT3A HPS6 POU3F3 RNF138 KHDRBS1 GATM MKNK1 MCM2 ZDHHC17 ICMT FKBPL ARHGAP8 TRPV2 PXN MICALL2 MAPK6 ZNF143 DXO STEAP4 SNRNP70 C19orf47 RPL30 NDUFC2 CPS1
TBC1D12 ALG11 MICAL2 SCN11A BLM SS18L2 UBE3B CTNND1 NR5A1 OSMR NUP62 ATP5PF PIMREG SEC23IP PLPP6 MDN1 N4BP2 ADNP MRPL53 RABL2B KRT72 CHAF1B DHX36 EXOSC10 YY1AP1
PGM5 MPC2 SLC25A33 EIF4EBP2 TYW5 ETNK1 NECTIN1 CLDN1 ZYX SPINDOC ZKSCAN8 FAM111B PFAS KDM1A ECE2 PTK7 PPAT SPARC XPNPEP1 TRIP10 SNRPF POLR1A GPNMB RBBP5 POLR3F
GALNT7 TMEM11 RAB18 NCAPH GEMIN2 GTF2B PLEKHO2 SIRT7 PPP3CC CCNYL1 DNAJC19 P4HA2 MRPS24 MRM1 SCML2 PIK3R2 SOD3
